# PMC3582273 F1

Organism: Homo sapiens
Source: Enrichr library PFOCR Pathways 2023
Set type: genes read from a pathway figure of a published paper
Resource: https://pfocr.wikipathways.org/

Genes (32):
IFNGR1, IL17A, ICOS, CD274, PTPN11, PDCD1, CD28, CXCL10, PTPN2, SUMO1, SOCS1, SOCS3, IFNG, B3GALT2, CYP2C39, STAT1, PIAS1, VCAM1, LAP3, PDCD1LG2, PTPN6, IFNGR2, MADCAM1, CYP2C38, JAK1,
JAK2, NPTN, PTPN1, CYP2C29, CXCL9, CYP2C8, PDE6C

Study: PMC3582273
